# lncRNA-mediated post-transcriptional gene silencing (GO:0000512)

Organism: Homo sapiens
Source: miEAA, GO Annotations indirect mature

microRNAs (2):
hsa-miR-222-3p, hsa-miR-21-5p
